# BT-549

Organism: Homo sapiens
Source: Harmonizome dataset COSMIC Cell Line Gene CNV Profiles
Set type: cell line
Association: gene-cell line associations by copy number variation of gene across cell lines
Measurement: copy number variation by microarray

Low copy number (8):
- QTMAN (queuosine-tRNA mannosyltransferase)
- SALL3 (spalt like transcription factor 3)
- ATP9B (ATPase phospholipid transporting 9B)
- DHRS4L1 (dehydrogenase/reductase 4 like 1 (pseudogene))
- DHRS4L2 (dehydrogenase/reductase 4 like 2)
- DHRS4 (dehydrogenase/reductase 4)
- OR51A4 (olfactory receptor family 51 subfamily A member 4)
- FFAR3 (free fatty acid receptor 3)
